Organism: Sus scrofa
Source: Gene Ontology annotations
Aspect: biological process
Evidence codes: IEA electronic annotation

Genes annotated directly (1):
- LHX1 (LIM homeobox 1): involved in, IEA

GO term: uterine epithelium development
The progression of an epithelium of the uterus over time from its initial formation to the mature structure. An epithelium is a tissue that covers the internal or external surfaces of an anatomical structure.
Identifier: GO:0035847
Synonyms: uterus epithelial development
Parent terms: is a oviduct epithelium development; part of uterus development
